Organism: Xenopus tropicalis
Source: Gene Ontology annotations
Aspect: cellular component
Further genes annotated only to more specific terms: 348
Evidence codes: IBA biological aspect of ancestor; IEA electronic annotation

Genes annotated directly (3):
- evc2 (Ellis van Creveld syndrome 2): part of, IBA
- pgm1 (phosphoglucomutase 1): part of, IBA
- evc (EvC ciliary complex subunit 1): part of, IBA

Genes annotated directly: part of, IEA (6):
atp12al, cacna1c, cacna1s, cd247, ctnna1, itgb1

GO term: plasma membrane protein complex
Any protein complex that is part of the plasma membrane.
Identifier: GO:0098797
Parent terms: is a membrane protein complex; part of plasma membrane
Child terms with annotated genes: voltage-gated sodium channel complex (17); membrane attack complex (8); heterotrimeric G-protein complex (31); sodium:potassium-exchanging ATPase complex (7); voltage-gated calcium channel complex (23); connexin complex (26); voltage-gated potassium channel complex (56); dystrophin-associated glycoprotein complex (13); dystroglycan complex (7); sarcoglycan complex (6); syntrophin complex (2); catenin complex (36); flotillin complex (3); AP-2 adaptor complex (7); clathrin coat of coated pit (13); death-inducing signaling complex (3); Fc receptor complex (1); plasma membrane proton-transporting V-type ATPase complex (2); MHC protein complex (7); NADPH oxidase complex (11); ATP-binding cassette (ABC) transporter complex (1); gamma-secretase complex (4); MPP7-DLG1-LIN7 complex (3); plasma membrane signaling receptor complex (96)
